# spindle assembly

Organism: Mus musculus
Source: Gene Ontology annotations
Aspect: biological process
Evidence codes: IBA biological aspect of ancestor; IDA direct assay; IEA electronic annotation; IMP mutant phenotype; ISO sequence orthology; ISS sequence or structural similarity

The aggregation, arrangement and bonding together of a set of components to form the spindle, the array of microtubules and associated molecules that serves to move duplicated chromosomes apart.

Genes annotated directly (23):
- Bcas2 (BCAS2 pre-mRNA processing factor): acts upstream of or within, IMP PMID:34972250
- Cenpv (centromere protein V): acts upstream of or within, IMP PMID:34764261
- Cep63 (centrosomal protein 63): involved in, ISS; IBA
- Ckap2l (cytoskeleton associated protein 2-like): acts upstream of or within, IDA PMID:24260314
- Csnk1d (casein kinase 1, delta): involved in, IBA; ISO
- Dicer1 (dicer 1, ribonuclease type III): acts upstream of or within, IMP (occurs in oocyte) PMID:17369397
- Fbxo30 (F-box protein 30): acts upstream of or within, IMP (occurs in epithelial cell) PMID:27117404
- Fbxo5 (F-box protein 5): acts upstream of or within, IDA (occurs in oocyte) PMID:17190794
- Golga2 (golgin A2): involved in, ISS; ISO
- Gtf2b (general transcription factor IIB): involved in, IMP PMID:24244602
- Haus7 (HAUS augmin-like complex, subunit 7): involved in, ISS; IBA; IEA; ISO
- Haus8 (4HAUS augmin-like complex, subunit 8): involved in, ISS; IBA; ISO
- Kash5 (KASH domain containing 5): involved in, IDA PMID:26842404; IBA
- Kif11 (kinesin family member 11): acts upstream of or within, IMP (occurs in animal zygote) PMID:22851319 | involved in, IEA
- Map9 (microtubule-associated protein 9): involved in, IEA
- Ncor1 (nuclear receptor co-repressor 1): involved in, ISO
- Nek2 (NIMA (never in mitosis gene a)-related expressed kinase 2): involved in, IEA
- Rcc1 (regulator of chromosome condensation 1): involved in, ISS; IEA; ISO
- Sac3d1 (SAC3 domain containing 1): acts upstream of or within, IMP PMID:15322101 | involved in, IBA
- Stard9 (StAR related lipid transfer domain containing 9): involved in, ISS; IBA; ISO
- Tpx2 (TPX2, microtubule-associated): acts upstream of or within, ISO
- Tubb1 (tubulin, beta 1 class VI): acts upstream of or within, IDA PMID:15121885
- Tubb5 (tubulin, beta 5 class I): acts upstream of or within, IDA PMID:15121885

Genes annotated directly: involved in, IBA (10):
Mapre1, Mapre2, Mapre3, Ppp2r1a, Ppp2r1b, Tubgcp2, Tubgcp3, Tubgcp4, Tubgcp5, Tubgcp6

Genes annotated directly: involved in, IEA; ISS; IBA; ISO (5):
Haus3 Haus1 Haus4 Haus2 Haus5

Genes annotated directly: involved in, IEA; ISO (4):
Haus6 Hdac3 Ino80 Rps3

Further genes annotated to more specific terms (71):
Aaas, Abraxas1, Abraxas2, Arhgef10, Asb7, Aspm, Aurka, Aurkb, Bccip, Birc5, Ccdc61, Ccdc66, Ccdc69, Ccnb2, Cdc20, Cdca8, Cenpe, Cep192, Chek2, Clasp1, Clasp2, Cltc, Dcaf13, Ddb1, Flna,
Incenp, Kansl1, Kansl3, Khdc3, Kif15, Kif23, Kif2a, Kif3b, Kif4, Kifc1, Kifc5b, Kpnb1, Lsm14a, Lzts2, Map10, Misp, Mlh1, Mybl2, Mzt1, Ndc80, Numa1, Pibf1, Poldip2, Prc1, Prickle1,
Pten, Rab11a, Racgap1, Rangrf, Rhoa, Septin1, Ska1, Ska2, Ska3, Smc1a, Smc3, Snhg15, Spice1, Stag1, Stag2, Uhrf1, Wapl, Washc1, Washc5, Wrap73, Zfp207

Identifier: GO:0051225
Synonyms: bipolar spindle biosynthesis; bipolar spindle formation; spindle biosynthesis; spindle formation
Parent terms: is a spindle organization; is a membraneless organelle assembly; part of chromosome segregation
Child terms with annotated genes: spindle midzone assembly (12); anastral spindle assembly (1); meiotic spindle assembly (18); mitotic spindle assembly (57)
